Disease: Pelger-Huet anomaly
Species: Danio rerio
Database: Alliance of Genome Resources disease annotations
Description: A hematopoietic system disease characterized by white blood cells with unusually shaped nuclei that has material basis in heterozygous mutation in LBR on chromosome 1q42.12.
Identifier: DOID:9631
Synonyms: ovoid neutrophil nuclei, developmental delay, epilepsy and skeletal abnormalities; Pelger-Huet nuclear anomaly; Pelger-Huët anomaly; Pelger-Huët nuclear anomaly; PHA; pseudo Pelger-Huet anomaly
Parent terms: is a autosomal dominant disease; is a leukocyte disease
Evidence codes: IEA electronic annotation

Associated genes (1):
- lbr (lamin B receptor): implicated via orthology, IEA based on LBR (Hsa); IEA based on LBR (Hsa), Lbr (Mmu)
